Propafenone
Homo sapiens, Harmonizome dataset CTD Gene-Chemical Interactions

An aromatic ketone that is 3-(propylamino)propane-1,2-diol in which the hydrogen of the primary hydroxy group is replaced by a 2-(3-phenylpropanoyl)phenyl group. It is a class 1C antiarrhythmic drug with local anesthetic effects, and is used as the hydrochloride salt in the management of supraventricular and ventricular arrhythmias. (Chemical Entities of Biological Interest Ontology, CHEBI_63619)

Link: http://ctdbase.org/detail.go?type=chem&acc=D011405
Set type: chemical
Association: gene-chemical associations by manual literature curation
Measurement: association by literature curation

Genes (10):
ADRB1 ADRB2 CASP3 CASP7 CYP2D6 KCNH2 KCNK18 SLC22A1 SLC22A3 SLC22A4
